Disease: DIC in newborn
Species: Xenopus laevis
Database: Alliance of Genome Resources disease annotations
Identifier: DOID:11246
Synonyms: disseminated intravascular coagulation in newborn
Parent terms: is a disseminated intravascular coagulation
Evidence codes: IEA electronic annotation

Associated genes (2):
- f3.L (coagulation factor III (thromboplastin, tissue factor) L homeolog): marker via orthology, IEA based on F3 (Hsa)
- f3.S (coagulation factor III (thromboplastin, tissue factor) S homeolog): marker via orthology, IEA based on F3 (Hsa)
